Organism: Homo sapiens
Source: miEAA, miRPathDB GO Biological process mature

microRNAs (7):
hsa-miR-133a-5p hsa-miR-138-5p hsa-miR-155-5p hsa-miR-196b-5p hsa-miR-22-3p hsa-miR-3150a-3p hsa-miR-6763-5p

microRNA set: ruffle organization
